positive regulation of DNA endoreduplication (GO:0032877)
Mus musculus, miEAA, GO Annotations indirect mature

microRNAs (5):
- mmu-miR-466k
- mmu-miR-3091-5p
- mmu-miR-466d-5p
- mmu-miR-466l-5p
- mmu-miR-466i-5p
